Organism: Homo sapiens
Source: Rat Genome Database disease ontology annotations
Evidence codes: IAGP association of genotype and phenotype

Genes annotated directly (1):
- AKT3 (AKT serine/threonine kinase 3): IAGP from ClinVar; IAGP from OMIM; IAGP from ClinVar PMID:17576681; 5 more

Disease: Megalencephaly-Polymicrogyria-Polydactyly-Hydrocephalus Syndrome 2
An overgrowth syndrome comprising megalencephaly, hydrocephalus, polymicrogyria, and sometimes polydactyly. (OMIM)
Identifier: DOID:9002186
Synonyms: megalancephaly-polymicrogyria-polydactyly-hydrocephalus syndrome 2; MPPH2
Parent terms: is a Megalencephaly-Polymicrogyria-Polydactyly-Hydrocephalus Syndrome
